TG(18:2(9Z,12Z)/24:1(15Z)/18:4(6Z,9Z,12Z,15Z))
Homo sapiens, Harmonizome dataset HMDB Metabolites of Enzymes

Link: http://www.hmdb.ca/metabolites/HMDB52615
Set type: metabolite
Association: protein-metabolite associations by manual literature curation
Measurement: association by literature curation

Genes (34):
MTTP, PNLIPRP2, DGAT1, CES1, LPL, CD36, LIPF, DGAT2, MGLL, PNPLA4, PNLIPRP1, MOGAT3, SLC27A1, APOA5, CPT1B, APOA4, MOGAT2, MOGAT1, CETP, CEL, LIPA, CPT1A, PNPLA3, PLB1, LIPG,
PNLIP, LIPC, APOA1, APOE, CPT2, APOC3, APOB, P4HB, LIPE
